Organism: Homo sapiens
Source: Harmonizome dataset Pathway Commons Protein-Protein Interactions
Set type: interacting protein
Association: protein-protein associations from low-throughput or high-throughput protein-protein interaction data
Measurement: association by data aggregation

Genes (909):
NACA, PSMC4, HDAC1, PAFAH1B2, GTF3C3, SNRNP70, USP46, ESYT2, RPL27, NEK9, NDUFA6, RPL21, CAPZB, DDX20, RAB14, RPL24, UFL1, ABHD10, NDUFA11, UBE2L3, PGRMC1, TFRC, SNRPA, PSMA2, CLIC2,
PCNA, ZYX, CLPP, POLDIP2, NDUFV3, M6PR, PSMD3, GNB3, SRSF3, RPL15, CTSB, ATP5PF, DNAJB6, CBX3, GLRX3, RAF1, KRT5, ETFA, ALDOA, SERBP1, CLPX, NCBP1, VPS4B, MRPS28, MYO9A,
RPS27, EIF5B, PTRH2, SNRPB, H2AC1, EEF1G, PHLPP1, NOMO3, SLC25A11, IPO5, SSBP1, ITGAV, ATP5F1D, ENO1, TUBB3, ABCF1, TNKS, CPSF7, MARS1, FAM186B, ALDH1B1, KRT18, TUBB6, PICALM, YWHAZ,
ERCC3, NDUFS5, HNRNPF, FLNA, ZNF281, CDIPT, RPL28, S100A8, CCT8, EIF3B, SAR1A, NDUFA2, TLN1, SDHA, CHP1, ATP5MG, SNRPE, PSMA6, TPM3, RAB7A, RPS26, NDUFB5, SDF4, DHRS7, TKT,
BZW1, GIGYF1, NUP153, ANP32B, BMP2K, SLC25A12, NDUFV2, PCBP1, NDUFS8, PELP1, ST13, PDCD5, SRSF1, TTC27, FANCD2, HSPG2, RPS10, ATP6V1B2, HNRNPM, IGF2BP2, STAT3, GTF3C1, CCT2, VCL, HSPA6,
SRP14, SSR4, SV2A, BSG, NDUFB8, FKBP8, RFT1, GTF3C4, PSMA1, TRRAP, DYNC1H1, AP2B1, YWHAB, COX11, SF3A3, XRCC6, SYNCRIP, PSMD13, RPL36, SNRNP200, TRMT1L, RANBP1, YTHDF2, PSME4, SLC25A10,
HSPD1, CSNK2A1, UBXN1, TTC9C, RNGTT, ACOT13, RAC1, H2BC11, ATP2A2, ANXA1, GDI2, CELF2, KANK2, GART, RPS25, COXFA4, QARS, RAB1B, PPID, NDUFA12, PGRMC2, DIP2B, XRCC5, SNRPF, HSPB1,
GAR1, IRS4, F7, NOP58, TOP1, EEF1B2, EIF2S1, AKR1C1, H1-5, RANBP2, SLC1A5, BZW2, SMCHD1, RPA1, LLGL1, YWHAG, NOP56, HSPA1B, BABAM2, UBE2N, PGAM5, APOBEC3C, SSR3, CHCHD3, DNAJA2,
TOP2A, ALB, MAX, RPP30, HLA-H, EWSR1, PNKD, CAND1, AFDN, EPPK1, MSH2, NDUFB10, AP2M1, ARF6, NDUFS6, SLC25A18, NHP2, SPTBN1, RPL10A, CNN2, DAZAP2, ELOC, MRPS22, MAPRE1, EIF4ENIF1,
PSMD4, LYPLAL1, EIF5, STON2, GANAB, HMGB1, NAPA, UQCRC1, EIF3F, RTCB, TSNAX, CYB5R3, INA, RAD23A, ANXA2, DMWD, RPL8, NDUFB3, SEC61A1, NUP210, SFXN4, U2SURP, ENPP1, UBE2M, CHEK1,
PRKCI, VARS1, TUBGCP2, CDK1, ATXN10, RPLP1, FBXW7, ARPC4, SLC25A13, PRPF6, TMEM205, PDIA6, MPP1, TPR, GALE, NDUFS3, PPP2R5C, PRMT5, SLC25A5, AASDHPPT, UQCRC2, CORO1C, IDH3G, RPS6, RPN2,
ELP1, NUP155, RANGAP1, TCP1, HDAC2, RBM12, RPL12, PTPN14, LONP1, GTF3C5, NIPSNAP2, ILK, ARPC3, APP, IPO7, STK3, CHTF18, CPNE1, ATP5PO, TXN, MACF1, DDX39A, PLOD3, MCM2, IPO13,
PRKAG1, TMEM109, MRPL13, YWHAQ, DLD, VPS4A, DHRS7B, RFC2, FARSB, SKP1, MAIP1, RAB11B, MRPL38, DNAJB1, NSF, NAPG, PSMB2, SMC4, SNAP23, NEFM, POLR2A, SYNJ2BP, IDH3A, AIMP2, DCXR,
VIM, NDUFA8, COPG1, RPL14, ITGA4, PDHB, NARS1, VAT1, SEC22B, HNRNPDL, FN1, EEF2, COPG2, SACM1L, KIDINS220, RFC3, SRSF2, UGGT2, NAT10, SHMT2, SPTLC1, HSPH1, STOM, EMG1, PA2G4,
GNAL, LRRC47, AARS1, SYNGR1, ARCN1, BABAM1, SCRIB, CALM1, PSMC6, CANX, BCR, RAB5C, RPS15, PI4KA, C1QBP, H2BC13, RAB10, SRM, CLTA, CCT7, UIMC1, CDC45, RSU1, SNRPD3, HUWE1,
PSMB4, TWNK, NDUFS1, CCT6A, GID8, NDUFAF4, CRNN, CCT3, PCBP2, XPO1, TIMM10, RPS16, HELLS, NDUFB9, PPP1CA, ZNG1F, SARS1, MLLT11, EIF4H, NPM1, PARP1, PSMG2, FBXW8, ASS1, SEPTIN9,
PHGDH, TMLHE, NDUFB7, LMAN2, PSMB5, TIMM50, KRT73, IQGAP3, SF3B1, RUVBL1, ACACA, RPL6, PPP2CA, H2AZ2, UBC, CKAP5, MRPS9, RPS3A, SUCLG1, TMEM33, LDHB, RAB21, TECR, DDX6, PSMA7,
CNOT1, ECPAS, GALK1, TUBB, GSTK1, RPS23, PDCD10, PSMC2, SUB1, DNAJA1, ATP5F1C, ATXN2L, GCDH, PCYOX1, ACTR3, NPEPPS, SET, ATP5MF, PTGES3, LMNA, C3, KPNA2, HNRNPH2, YBX1, CEPT1,
PARS2, MDM2, ITGB1, PRKDC, PRDX6, VDAC1, VASP, PFKP, PTGES2, P4HA1, ASPH, LAGE3, TM9SF2, TMEM160, PPP2R1B, CLIC5, NDUFA10, XRN1, XPOT, RPS4X, PPT1, ZMPSTE24, WDR77, RPL31, RPLP2,
EPN1, COX4I1, AASS, OSBPL8, ELAVL1, DAB2, COPB1, IPO9, GTF3C2, PAICS, PDHA1, RAB6A, GLUD1, PARK7, GSTO1, TUBB2A, MMS19, SLC25A1, NAP1L1, MSN, EPS15, OAT, RAD54L2, NUP205, SLC37A4,
SUPT5H, GNAI3, BROX, UBE3C, SLC25A6, HACL2, DDX52, MOGS, IGF2BP3, NDUFA7, IDI1, DHX15, DNAJC7, TAGLN2, KRT31, SRI, MYBBP1A, YES1, PHB2, RPL5, PELO, POLD1, DIMT1, MDN1, NDUFC2,
ALDH18A1, LRBA, GMPS, POLR2C, CCDC47, MCM6, HNRNPA0, STUB1, DPM1, PDAP1, TK1, ACTL6A, SLC25A3, IPO4, MELK, EFTUD2, ARL1, MAPKAP1, PSMA5, ARL8A, PABPC1, TMX1, TMED2, RCN2, NDUFS7,
IARS1, KRT10, ABRAXAS2, ERLIN2, MCM3, LRRC59, RPL4, HSD17B12, EPHX1, OLA1, FERMT3, GLG1, COPE, RPN1, AUP1, RAB35, ATP5F1A, AHNAK, FAM162A, LETM1, RPS7, FUS, NSUN4, MAD2L1, MCM7,
MYH9, RPL7, G6PD, PSMD11, KRT4, KPNB1, FSCN1, ATP1B3, MICU1, CCN1, PPP2CB, WDR48, POLR2B, PSMC1, TUBB4B, AP2A2, PLK1, AURKB, MYO5C, SND1, PUF60, NDUFS4, RPL17, DHX30, SARS2,
NDUFV1, CYB5B, TMPO, CLTC, AKAP8L, SLC25A4, STXBP3, VDAC2, RPL29, BLOC1S5, VAMP3, USP39, IQGAP1, COX6C, TRAP1, CCT4, SRPRB, TUBB4A, IDH3B, COMT, PHB1, RPSA, HIGD1A, FANCI, SSB,
HSPBP1, RAB11A, CCDC85B, U2AF1, PLEC, ARHGEF2, CAP1, VPS26A, VPS28, PKM, CEP78, DAD1, SEPTIN2, EP400, NUCLEOLIN, HNF4A, MIMS1, ATP1A1, RAE1, SCO2, TUBA4A, RPS28, SCAMP3, IGF2BP1, RCC1,
H2BC12L, DIAPH1, LAMP1, POLR2H, YWHAH, GCN1, EIF3E, CLTB, CAPZA1, YME1L1, PSMD6, STX4, LMAN1, RPS14, HACD3, RPL13A, IRAK1, RUVBL2, KEAP1, CPSF6, SSR1, TNS2, USP7, CSNK2B, AFG3L2,
MYH10, CLPB, SEC61B, USP12, POLR1C, HNRNPK, EIF2S3, NIPSNAP1, SF1, MYL6, BCAP31, DHCR7, CACYBP, TNPO2, CCDC85C, MRPS6, RANBP9, STK4, CUL3, SNU13, LSM12, SDF2, RPL26, BAX, ATP5PD,
PSMA4, PGK1, ILF3, RPL23, RPL19, MTA2, NDUFS2, RTRAF, LGALS1, BAG2, ALYREF, RNH1, SAV1, COX17, LASP1, PSMD2, CCT5, DNAJA3, CSE1L, SFXN1, EMD, RAP1B, MRPS23, ALG1, MAP4,
GPT2, LRPPRC, FBL, MARK2, EIF3K, CCDC124, FAU, SLC16A1, XPO5, SMAP2, EMILIN3, ACTB, PSMC3, ITGA5, PSMB1, QKI, ATP5F1B, TUBG1, COX5A, SUCLG2, DDX47, NECAP2, GTF2I, ATAD1, EPDR1,
CHCHD6, HSP90AB1, MYO9B, ABHD12, STOML2, LCP1, TTC1, MLF2, KRT2, RPL23A, MICU2, CFL1, FLOT1, CHD4, AIFM1, TRIM28, USP15, SLC3A2, AP2A1, RPA2, VPS35, SEC23B, IQGAP2, TRMT2A, BAG6,
FLNB, NDUFA13, DIS3, FLOT2, MRTO4, CLNS1A, FDFT1, NUP133, SEC24C, POLE, PRDX5, TOMM22, P4HA2, PDLIM5, ELOB, DDX3X, ARHGEF1, RFC5, HADHB, EPB41, RALY, RPL22, TMED10, SMARCC1, ACLY,
BRCC3, NDUFB11, FEN1, HSP90AA1, RPL3, ZW10, PRDX3, CTNND1, HSPA5, EIF4A1, GTPBP4, TOMM70, TIMM23, SIPA1, MSH3, HMGB2, ESYT1, SLIT2, PSMB3, CORO1B, KPNA4, ABRAXAS1, HBB, TARS1, DNAJA4,
PRPS2, RCC2, RPL35, TFAM, ATP5PB, PFKL, MYL4, RPS24, ACOT8, DDX18, HM13, TNPO3, TCEAL2, EPRS1, KARS1, VAPA, SLIRP, EIF3I, ACTBL2, RPL18, ABCB7, IMPDH2, TARS2, NAA15, MYC,
SRSF9, GPC4, HNRNPD, PSMA3, HASPIN, CDC37, RPL27A, RAP2B, TTLL12, PRPF4, TGM2, DDX1, HMGA1, DNAJC11, MDH2, PPP2R1A, PRPF19, PPP6C, SMC2, UBE2C, ATP5MK, UBR2, IGF2R, AKAP8, STIP1,
PSMG1, ARF4, ZNF121, YWHAE, SQSTM1, MRPL53, PRMT1, FTSJ1, NONO, NDUFB1, MYL12B, NDUFAF3, SMARCA5, LDHA, SHOC2, SQOR, NBR1, RPL13, KRTCAP2, TRMT61B, STAT2, HADHA, PBDC1, ADRB2, IMMT,
KRT1, RBBP4, NDUFA9, ARL2, MSH6, ACTN4, CPT2, MRPS34, PRKCB

Gene list: NDUFA5
NADH dehydrogenase (ubiquinone) 1 alpha subcomplex, 5. This nuclear gene encodes a conserved protein that comprises the B13 subunit of complex I of the mitochondrial respiratory chain. The encoded protein localizes to the inner mitochondrial membrane, where it is thought to aid in the transfer of electrons from NADH to ubiquinone. Alternative splicing results in multiple transcript variants. There are numerous pseudogenes of this gene on chromosomes 1, 3, 6, 8, 9, 11, 12, and 16. [provided by RefSeq, Apr 2014] (NCBI Entrez Gene Database, 4698)
Link: http://www.ncbi.nlm.nih.gov/gene/4698
